Phenotype: abnormal melanoblast migration
Species: Mus musculus
Database: Mouse Genome Informatics, Mammalian Phenotype annotations of single-gene genotypes
Description: any anomaly in the movement of the cells that originate from the neural crest and differentiate into pigment cells
Identifier: MP:0009784
Parent terms: is a abnormal neural crest cell migration; is a abnormal melanoblast physiology

Genes whose perturbation gives this phenotype (3):
- Adamts20 (ADAM metallopeptidase with thrombospondin type 1 motif 20): Adamts20<bt-J>/Adamts20<bt-J> PMID:14138974
- Kit (Kit proto-oncogene receptor tyrosine kinase): Kit<tm1Alf>/Kit<tm1Alf> PMID:8898216; Kit<tm1Alf>/Kit<+> PMID:8898216
- Sox10 (SRY (sex determining region Y)-box 10): Sox10<tm5Weg>/Sox10<tm5Weg> PMID:17699610; Sox10<tm4Weg>/Sox10<tm4Weg> PMID:17699610
